Gene set: de intersect
Species: Homo sapiens
Database: Enrichr library Enrichr Users Contributed Lists 2020
Set type: gene lists contributed by users
Resource: https://maayanlab.cloud/Enrichr

Genes (374):
ABCB4, ABCC9, ABCD2, ACAD11, ACOT9, ACTC1, ADCY2, ADHFE1, ADK, ADPRHL1, AEBP2, AFF4, AGBL1, AGL, AKR1B10, AKR1B15, ALDH5A1, ANKRD1, ANKRD23, ANKRD35, ANO5, ANXA7, APOL6, AQP4, AR,
ARHGAP20, ARHGAP35, ARHGEF12, ARL5A, ARMCX3, ARPP19, ARRB1, ASB14, ASB18, ATG9A, ATP6V1A, AXIN1, B3GALT2, BCHE, BMP2K, BOP1, BPGM, BZW2, CALM3, CAMK2A, CAMSAP1, CAPN3, CASD1, CCDC136, CCDC14,
CD151, CD28, CDKL3, CDNF, CHRNB1, CILP, CIPC, CMTR1, CNTRL, COG1, COL24A1, COL5A3, COL7A1, COPS6, COX6A2, CPE, CPNE2, CPT1B, CPTP, CTBS, CYLD, DAPK2, DBT, DCAF5, DDX56,
DENND5A, DEPTOR, DES, DHRS7C, DLG4, DNAJA4, DNAJC27, DTX3L, DUSP26, EDA2R, EFCAB6, EGFLAM, ENO3, EPDR1, EPHX2, EPM2A, ERAP1, EXOC7, EYA1, F8, FAM120C, FBLN2, FBXL22, FBXL5, FBXO3,
FBXO38, FCGRT, FGF11, FSCN2, FXR2, GBP1, GBP2, GBP3, GDNF, GLCCI1, GOLGA3, GOLGA7B, GPR137C, GRAMD1B, GRB2, GRIN3B, GRINA, GSTM1, GSTM5, GUK1, HCFC1R1, HDAC4, HDHD2, HERPUD1, HFE,
HGSNAT, HLCS, HOOK1, HS3ST5, HSPA1L, HSPB7, HSPH1, HUS1, IGFN1, IKBKB, IRAK1, ITM2A, IVD, JADE1, JPH2, KAZALD1, KBTBD2, KCNA5, KCNF1, KCNG4, KCNH2, KCNN3, KCNQ5, KIDINS220, KIF5B,
KRCC1, LGALSL, LIMS1, LIN52, LPP, LRRC14B, LRRC38, LRRC39, LRTM2, LYPLA1, MACF1, MAP2K6, MCCC2, MDM2, MDN1, ME3, MED13, MEMO1, METTL22, MGA, MIB1, MICU1, MOB1B, MPP3, MRPL13,
MRPS12, MSRB3, MTFP1, MTMR1, MXRA8, MYBPH, MYCBP2, MYH14, MYLK2, MYO18B, MYO1A, MYO9A, MYOM3, MYOZ2, MZT1, N4BP1, NAA25, NABP1, NACC1, NAPB, NCKAP1, NES, NHLRC2, NIN, NINJ1,
NME1, NMNAT1, NPLOC4, NREP, NSD1, NT5C1A, NT5C2, NTNG2, NXN, OGFR, OPTN, ORC2, OTULIN, PAFAH2, PALLD, PAQR9, PARM1, PARP10, PARP3, PARP9, PAX7, PCCA, PDE4DIP, PDE6D, PDE7A,
PDE8A, PFKM, PFN1, PGAM2, PHF20, PHF3, PHKG1, PIAS2, PIK3CD, PKIG, PKN2, PLA2G7, PLAA, PLEKHA2, PLEKHB2, PLEKHO1, PLIN3, PM20D2, PMS2, PNPO, PODXL2, POLR2M, POLR3E, POPDC1, PPP1CA,
PPP3CB, PRKAB2, PRKCSH, PROSER2, PSMA5, PSMA7, PSMB4, PSMB5, PSMB6, PSMC1, PSMD13, PSMD2, PSMD4, PSMD6, PSMD8, PTGR1, PTP4A3, PYGM, RAB15, RALGAPA2, RANBP9, RAP1GAP2, RAPGEF1, RBFA, RC3H2,
RFK, RFX7, RHBDL3, RNF128, RNF157, RNF19B, RNF213, ROM1, RPH3AL, RPL22L1, RPS6KA3, RRAD, RTN2, RXRG, SACS, SAP30, SBK2, SC5D, SCCPDH, SCRN2, SENP5, SERPINE2, SH2D6, SLC16A6, SLC25A5,
SLC36A1, SLC41A3, SLMAP, SLTM, SMG1, SMOX, SMPDL3A, SMTNL1, SND1, SNRPN, SNURF, SPAG5, SPRED3, SRRM4, SSU72, ST6GALNAC4, STARD5, STK40, STOM, STRADA, SUN2, SVIP, SYNPO2L, SYPL2, TBC1D31,
TCAIM, TCEAL5, TEP1, THEM6, TIMM23, TIMM23B, TIRAP, TM6SF1, TMCO4, TMEM100, TMEM109, TMEM127, TMEM131, TMEM87A, TNPO1, TNXA, TNXB, TRAFD1, TREX1, TRIM33, TRIM35, TRIM7, TRUB2, TSPAN8, TWSG1,
TXLNB, UBAP1, UBN2, UBXN1, UBXN4, UNC119, USE1, USP12, USP16, USP20, USP25, VASH2, VEZT, WDFY3, WDR13, WDR91, XKRX, XRCC5, XRN2, YJEFN3, ZBTB37, ZCCHC24, ZDBF2, ZNFX1
